# Tubulointerstitial fibrosis

Organism: Homo sapiens
Source: Enrichr library DisGeNET
Set type: genes associated with a disease
Resource: https://www.disgenet.org

Genes (20):
MDM2 CLCN5 ANTXR1 CREB3L4 ACP5 LOXL2 CREM SIRT2 PTPRO SFTPC NPHP4 NPHP1 BSND LINC00963 MUC1 REN GBE1 NPHP3 MIR382 PKHD1
